bias
Homo sapiens, Harmonizome dataset GeneRIF Biological Term Annotations

Set type: biological term
Association: gene-biological term associations from literature-supported statements describing functions of genes
Measurement: association by literature curation

Genes (81):
- AGT (angiotensinogen)
- APOBEC3G (apolipoprotein B mRNA editing enzyme catalytic subunit 3G)
- TMC8 (transmembrane channel like 8)
- TSLP (thymic stromal lymphopoietin)
- GLP1R (glucagon like peptide 1 receptor)
- HTR2C (5-hydroxytryptamine receptor 2C)
- SENP6 (SUMO specific peptidase 6)
- SLC6A3 (solute carrier family 6 member 3)
- LRRK2 (leucine rich repeat kinase 2)
- HNF1A (HNF1 homeobox A)
- TBP (TATA-box binding protein)
- NGF (nerve growth factor)
- TCF7L2 (transcription factor 7 like 2)
- HHEX (hematopoietically expressed homeobox)
- MMP1 (matrix metallopeptidase 1)
- PARP2 (poly(ADP-ribose) polymerase 2)
- P2RX7 (purinergic receptor P2X 7)
- IL23A (interleukin 23 subunit alpha)
- BHLHA9 (basic helix-loop-helix family member a9)
- DBH (dopamine beta-hydroxylase)
- CALCR (calcitonin receptor)
- IL26 (interleukin 26)
- TPO (thyroid peroxidase)
- GDNF (glial cell derived neurotrophic factor)
- IFNG (interferon gamma)
- IDE (insulin degrading enzyme)
- SRY (sex determining region Y)
- DRD4 (dopamine receptor D4)
- OTSC5 (otosclerosis 5)
- IGHV3-21 (immunoglobulin heavy variable 3-21)
- WT1 (WT1 transcription factor)
- AICDA (activation induced cytidine deaminase)
- GAD1 (glutamate decarboxylase 1)
- COMT (catechol-O-methyltransferase)
- EGFR (epidermal growth factor receptor)
- MAGEA6 (MAGE family member A6)
- CCL2 (C-C motif chemokine ligand 2)
- IL2 (interleukin 2)
- DRD2 (dopamine receptor D2)
- TGFB1 (transforming growth factor beta 1)
- IL12B (interleukin 12B)
- SLC30A8 (solute carrier family 30 member 8)
- CST3 (cystatin C)
- ROCK1 (Rho associated coiled-coil containing protein kinase 1)
- MIF (macrophage migration inhibitory factor)
- NOD2 (nucleotide binding oligomerization domain containing 2)
- PMS2 (PMS1 homolog 2, mismatch repair system component)
- MAOA (monoamine oxidase A)
- TP53 (tumor protein p53)
- GAD2 (glutamate decarboxylase 2)
- RHOA (ras homolog family member A)
- HLA-DRB3 (major histocompatibility complex, class II, DR beta 3)
- CENPE (centromere protein E)
- OPRM1 (opioid receptor mu 1)
- HTT (huntingtin)
- IRF5 (interferon regulatory factor 5)
- CTLA4 (cytotoxic T-lymphocyte associated protein 4)
- IL4 (interleukin 4)
- BDNF (brain derived neurotrophic factor)
- IL6 (interleukin 6)
- GCK (glucokinase)
- ACE (angiotensin I converting enzyme)
- TLR2 (toll like receptor 2)
- GSTP1 (glutathione S-transferase pi 1)
- HLA-DRB1 (major histocompatibility complex, class II, DR beta 1)
- RELN (reelin)
- NQO1 (NAD(P)H quinone dehydrogenase 1)
- RORA (RAR related orphan receptor A)
- MAOB (monoamine oxidase B)
- CASR (calcium sensing receptor)
- MICA (MHC class I polypeptide-related sequence A)
- KIF5B (kinesin family member 5B)
- TP73 (tumor protein p73)
- OTSC2 (otosclerosis 2)
- APOE (apolipoprotein E)
- ERBB3 (erb-b2 receptor tyrosine kinase 3)
- NR3C2 (nuclear receptor subfamily 3 group C member 2)
- SLC6A4 (solute carrier family 6 member 4)
- CHRM2 (cholinergic receptor muscarinic 2)
- IL18 (interleukin 18)
- IL17A (interleukin 17A)
